# maturity-onset diabetes of the young

Organism: Xenopus laevis
Source: Alliance of Genome Resources disease annotations
Evidence codes: IEA electronic annotation

A diabetes mellitus that has material basis in autosomal dominant inheritance of mutations in the MODY genes impacting beta-cell function, typically occurring before 25 years of age and caused by primary insulin secretion defects.

Associated genes (2):
- hnf1a.S (HNF1 homeobox A S homeolog): implicated via orthology, IEA based on HNF1A (Hsa)
- hnf1a.L (HNF1 homeobox A L homeolog): implicated via orthology, IEA based on HNF1A (Hsa)

Further genes annotated to more specific terms (19):
kcnj11.S, neurod1.S, appl1.L, ins.L, gck.L, hnf4a.L, blk.L, kcnj11.L, hnf1b.L, neurod1.L, appl1.S, gck.S, hnf1b.S, ins.S, pdx1.S, klf11.L, hnf4a.S, pdx1.L, klf11.S

Identifier: DOID:0050524
Synonyms: Mason-type diabetes; maturity-onset diabetes mellitus in young; MODY
Parent terms: is a autosomal dominant disease; is a diabetes mellitus
Child terms with annotated genes: Fanconi renotubular syndrome 4 (2); maturity-onset diabetes of the young type 1 (2); maturity-onset diabetes of the young type 2 (2); renal cysts and diabetes syndrome (2); maturity-onset diabetes of the young type 3 (2); maturity-onset diabetes of the young type 4 (2); maturity-onset diabetes of the young type 6 (2); maturity-onset diabetes of the young type 7 (2); maturity-onset diabetes of the young type 10 (2); maturity-onset diabetes of the young type 11 (1); maturity-onset diabetes of the young type 13 (2); maturity-onset diabetes of the young type 14 (2)
